Organism: Homo sapiens
Source: ChEA3 tissue library, skin
Content: genes co-expressed with the factor in samples of this tissue

Co-expressed genes (299):
TNFAIP3, RELB, HIVEP2, CXCL2, TRAF3, CXCL3, TNIP1, ETS1, NFKBIA, ZC3H12A, CXCL1, NFKB2, TAP2, AMPD3, IL4R, MYO1B, UBE3C, MCL1, SMURF1, ERAP1, TRIM47, TRAPPC10, HBEGF, ITGAV, TRIM25,
SBNO2, PICALM, SRC, WDR82, IRAK2, MSN, ZDHHC5, EHBP1L1, CYFIP1, OSMR, TRIP12, MAPKAPK2, EHD4, LUZP1, ITPR3, CXCL8, ELF4, CNOT12, LRRC8C, RPS6KA3, PLEC, DNAJC5, TNFAIP2, KDM1B, TBC1D2B,
MYH9, ATP2A2, BLTP2, AFF4, PPP3R1, YAP1, MICAL2, MFN2, TNFAIP1, SEMA3C, ESYT2, HIVEP1, FAM120A, STK17A, PANX1, KLF7, EGFR, TBC1D10A, DIP2B, PLXNA2, NFKBIE, BCL9L, UBE2Z, SPTAN1, DYNC1H1,
KHNYN, MPRIP, EHD1, IER3, SH3PXD2A, IGF2R, STAT6, TXNDC11, N4BP1, PPP1R18, IRF1, CAPN2, KIRREL1, MYOF, PPP4R1, PLXNA1, CDC42BPB, ZZEF1, SUN2, PCNX1, DEF6, ARHGAP21, KLF13, BMAL2, ICAM1,
FAT1, AGFG1, GBF1, SLFN5, PIEZO1, GALNT18, GJB2, CHD3, CH507-9B2.1, MARK2, SEC16A, RNF145, BNC1, GPR107, RNF19B, AHNAK, ZNFX1, CRYBG1, DIAPH1, EFNB1, ATRN, RCOR1, SHB, ANKLE2, EIF4G2,
UBQLN1, PIP5K1A, BHLHE40, BIRC3, PDS5A, MTSS1, EHF, PLEKHG3, TCF20, NT5C2, JAK1, EXT2, RIPK1, WASF2, PTGER4, ISY1-RAB43, PTPN1, STK10, INO80, RAPGEF1, ECE1, CTNNA1, DLST, EIF4H, MET,
ELF1, CLSTN1, COL17A1, MBD2, SEMA4B, KCTD11, COL7A1, ANO6, FURIN, NCKAP1, VEGFA, PTGS2, OR5BK1P, FERMT1, TNRC18, SPRED2, NPC1, KLC1, ITGA3, IL36R, MYO1E, MAFK, AHR, TAP1, BCL2L2,
TRAF1, FAT2, PTPRE, MAP4, NAP1L4P1, ARHGEF34P, MMP14, RFTN1, ATXN1L, PPP1R9B, IFNAR2, CA12, STIM1, TNFRSF21, TTC7A, AMOTL1, CHST3, LIF, PLXNB2, CEP170B, FRMD6, RP11-87N3.6, ITGA2, ZNF710, EPHA2,
SEPTIN9, IL6, SH3TC1, RAB35, MTMR3, ETS2, NUP98, FLNB, MAP7D1, CCL20, ADAM17, ST14, COL16A1, MINK1, KTN1, PARP12, HUWE1, MOB3C, MYC, DAB2IP, AHNAK2, KIFC3, EPAS1, SUPT6H, MTAPP2,
CHST15, MST1R, FGD6, OR2C3, MRTFA, PML, RC3H2, CAB39, GRK2, ZFYVE9, ETF1, ATXN7L3, UBE2H, RP11-767L7.2, FMNL3, STAT3, LMNA, AMMECR1L, GAK, AGPAT3, MICALL2, SNX19, PLAU, ADAM15, YME1L1,
TYMP, PDCD6IP, TNFRSF1A, LRRC59, CAPN1, HTT, SMCR8, STAT5A, NDRG1, CDCP1, CCL2, PMEPA1, ARHGEF2, NFATC1, TBC1D14, MYO18A, ODC1, HSPG2, RAI1, GALNT3, OGDH, RP11-17P16.2, USP24, PDHA1P1, SLC39A14,
ITGA6, NDE1, SETD7, CTNND1, KDM5C, MAPKBP1, CDC42EP4, PLK2, HDLBP, CLEC16A, ENTPD7, EFHD2, TP63, ARFGEF2, FRMD4B, NDST1, ZSWIM8, GPR68, MPZL2, RBL2, SEMA4A, C1QTNF1, ARHGEF12, CDH3

Transcription factor: NFKB1 (nuclear factor kappa B subunit 1)
